Organism: Homo sapiens
Source: Harmonizome dataset HMDB Metabolites of Enzymes
Set type: metabolite
Association: protein-metabolite associations by manual literature curation
Measurement: association by literature curation

Genes (64):
GALC, PIGG, GLTP, PIGL, CD1D, PIGO, UGCG, ABCA7, GM2A, PIGT, ASAH1, SGMS1, SMPD2, PIGC, UGT8, PLEKHA8, GBGT1, CD1A, CERS5, CD1E, KLRB1, CERK, GLTPD2, NPC2, PIGM,
ASAH2, CPTP, PIGU, ACER1, SMPD4, PIGY, B3GALT5, ENPP7, PIGB, PIGS, ACER2, PIGQ, PIGA, SGPL1, PIGZ, PIGW, NSMAF, SMPD3, LBP, PIGN, PIGV, CERS1, GBA1, CD1B, PIGH,
GBA2, PIGK, SMPD1, GPAA1, SPHK1, SGMS2, PLEKHA8P1, PIGF, B3GNT5, PIGP, ASAH2B, CERT1, PIGX, CD1C

Gene list: Cer(d18:1/23:0)
Link: http://www.hmdb.ca/metabolites/HMDB00950
